GO term: inorganic anion transport
Species: Sus scrofa
Database: Gene Ontology annotations
Description: The directed movement of inorganic anions into, out of or within a cell, or between cells, by means of some agent such as a transporter or pore. Inorganic anions are atoms or small molecules with a negative charge which do not contain carbon in covalent linkage.
Identifier: GO:0015698
Parent terms: is a transport
Child terms with annotated genes: sulfite transmembrane transport (2); phosphate ion transport (14); chloride transport (98); molybdate ion transport (1); iodide transport (5); thiosulfate transport (1); inorganic diphosphate transport (2); borate transport (1); nitrate import (2); sulfate transmembrane transport (15)
Aspect: biological process
Evidence codes: IEA electronic annotation

Genes annotated directly (3):
- SLC26A11 (solute carrier family 26 member 11): involved in, IEA
- SLC25A30 (solute carrier family 25 member 30): involved in, IEA
- MFSD8 (major facilitator superfamily domain containing 8): involved in, IEA

Further genes annotated to more specific terms (121):
A0A900QS94, ABCG2A, ANKH, ANO10, ANO5, ANO8, BEST1, BEST2, BEST3, BEST4, BSND, CFTR, CLCA1, CLCA2, CLCA4, CLCC1, CLCN1, CLCN2, CLCN3, CLCN4, CLCN5, CLCN6, CLCN7, CLCNK, CLIC2,
CLIC3, CLIC4, CLIC6, CLNS1A, ENPP1, GABRA1, GABRA2, GABRA3, GABRA4, GABRA5, GABRA6, GABRB1, GABRB2, GABRB3, GABRE, GABRG1, GABRG2, GABRG3, GABRP, GABRQ, GABRR1, GABRR2, GABRR3, GLRA1, GLRA2,
GLRA3, GLRB, KCNK1, KCNQ1, LOC100152536, LOC100512780, LOC100518860, LOC100525376, LOC102167784, LOC106505329, LOC110255845, LRRC8A, OCA2, OSTM1, P2RX5, P2RY4, RACGAP1, SLC12A1, SLC12A2, SLC12A3, SLC12A4, SLC12A5, SLC12A6, SLC12A7, SLC12A8,
SLC12A9, SLC13A1, SLC17A4, SLC1A1, SLC1A3, SLC1A4, SLC20A1, SLC20A2, SLC25A10, SLC25A3, SLC26A1, SLC26A10, SLC26A2, SLC26A3, SLC26A4, SLC26A5, SLC26A6, SLC26A7, SLC26A8, SLC26A9, SLC34A1, SLC34A2, SLC34A3, SLC37A1, SLC37A2,
SLC37A4, SLC4A1, SLC4A11, SLC4A2, SLC4A3, SLC4A8, SLC4A9, SLC5A5, SLC5A6, SLC5A8, SLC61A1, SLC6A14, SLC6A2, TMC4, TTYH1, TTYH2, TTYH3, UCP2, VDR, VWF, XPR1
